Organism: Homo sapiens
Source: Enrichr library Rare Diseases GeneRIF Gene Lists
Set type: genes associated with a disease
Resource: https://www.ncbi.nlm.nih.gov/gene/about-generif

Genes (24):
- ACE (angiotensin I converting enzyme)
- AGTR1 (angiotensin II receptor type 1)
- APLN (apelin)
- AR (androgen receptor)
- CSF2 (colony stimulating factor 2)
- DYSF (dysferlin)
- GZMB (granzyme B)
- HECTD2 (HECT domain E3 ubiquitin protein ligase 2)
- HLA-B (major histocompatibility complex, class I, B)
- HOXD13 (homeobox D13)
- IL10 (interleukin 10)
- LEP (leptin)
- MAOA (monoamine oxidase A)
- MAOB (monoamine oxidase B)
- MYPN (myopalladin)
- PRNP (prion protein (Kanno blood group))
- RARB (retinoic acid receptor beta)
- SERPINE1 (serpin family E member 1)
- SNCA (synuclein alpha)
- SOD1 (superoxide dismutase 1)
- SPG11 (SPG11 vesicle trafficking associated, spatacsin)
- STMN2 (stathmin 2)
- TNFRSF8 (TNF receptor superfamily member 8)
- XPA (XPA, DNA damage recognition and repair factor)

Gene set: Kuru
